regulation of chromatin organization (GO:1902275)
Caenorhabditis elegans, WormEnrichr library GO Biological Process AutoRIF

Set type: genes linked to the term through PubMed papers that mention both

Genes (19):
- let-526 (ARID domain-containing protein)
- sun-1 (Sun domain-containing protein 1)
- lem-2 (LEM protein 2)
- lmn-1 (Lamin-1)
- pha-4 (Defective pharyngeal development protein 4)
- emr-1 (Emerin homolog 1)
- lin-40 (DIOX_N domain-containing protein;ELM2 domain-containing protein)
- set-17 (Histone-lysine N-methyltransferase set-17)
- hsf-1 (Heat shock transcription factor hsf-1)
- pie-1 (Pharynx and intestine in excess protein 1)
- rba-1 (putative histone-binding protein rba-1)
- egl-27 (Egg-laying defective protein 27;GATA-type domain-containing protein)
- swsn-7 (ARID domain-containing protein;SWI/SNF chromatin remodeling complex subunit swsn-7)
- cdk-1 (Cyclin-dependent kinase 1)
- lem-3 (Ankyrin repeat and LEM domain-containing protein 1 homolog)
- ego-1 (RNA-directed RNA polymerase)
- set-16 (PHD-type domain-containing protein)
- spt-16 (FACT complex subunit spt-16)
- zyg-12 (Zygote defective protein 12)
